Organism: Homo sapiens
Source: Human Reference Atlas ASCT+B tables
Organ: prostate
References: doi:10.1002/path.5751

Gene markers (3):
ATP6V0A4, DGKI, FOXI1

Cell type: ionocyte epithelia, prostate
Located in: prostate epithelium
